POU6F2 (POU class 6 homeobox 2)
Homo sapiens, ChEA3 tissue library, all tissues

Content: genes co-expressed with the factor in samples of this tissue

Co-expressed genes (300):
SLC4A11, MYOC, MGARP, FGF10, COL4A3, COL8A2, COL4A4, GCG, LCNL1, TTR, TM4SF4, CHGB, NDNF, LMX1B, PCSK2, SCG5, TSPAN6, TMEM114, AC004893.10, ELAPOR1, AJAP1, RP11-58A17.2, NRG3, SLC29A4, COA3,
CYSTM1, CFC1, MRPL42, NAA20, C1QTNF9, RIN2, SMIM8, HCAR1, RP11-33B1.1, CRYBA2, GUSBP2, CSRNP3, DPYSL2, FGF13, FOXL2NB, AC000095.9, ACBD7, RP11-460G11.2, MCF2L2, CPAMD8, PAK3, CPE, BNIP3P27, COX16, SLC7A8,
PDE6A, RIMS2, SLC7A14, SLC30A8, RGS17, SRP9, TMED4, AP006285.1, AP006285.2, MTMR7, GSTA4, RP1-76C18.1, USP32P3, BEX2, MORF4L1, MORN4, KCNV1, RP1-217P22.2, RP11-111F5.5, CEP126, ZBTB8B, KCNH6, MOB1B, FAP, TUSC3,
SSBP2, HACE1, BEX1, SIAH3, ARFGEF3, ZNF527, CTD-2323K18.2, SKP1, CDH8, SCG3, RP11-484L7.2, UCN3, DISP2, AC008072.1, CADPS, FRG1HP, ZNF292, NDUFC1, PAAF1, CNTN4, IMMP1L, MSANTD1, MAN1C1, PCDHA9, JAKMIP2,
PCDHA4, DNAJC16, PACRGL, MAPK10, CALM2, SRP14, FAXC, EYS, ARL17B, ATP6V1G1, TCF23, ISL1, ASXL3, MAP3K15, GRIK2, PLCH1, KIF3A, AP4S1, ZNF891, UNC80, RIMBP2, RIC3, TSPAN7, RGPD5, ARSK,
NEUROD1, C4orf36, GRM7, PTPRN2, LCLAT1, PBOV1, KSR2, FAM153CP, HNRNPCP4, NEK5, PRR13P1, GC, TMEM266, ATP6V1D, SEPTIN7P2, RP11-586D19.1, CADM1, STRC, CTD-2547L16.3, CTD-2554C21.2, BEX4, CEP41, TMEM236, SLC38A4, RP11-551L14.4,
TMC2, TTC8, CDH10, PTBP2, CCDC38, SPATA6L, ZNF568, CTD-3006G17.2, OLA1P3, C2CD4A, SORCS3, RP11-15G8.1, FGF7, ELOCP33, ZNF91, SPC25, SKINT1L, SERPINI1, TMSB15A, RP11-5A11.1, GABARAPL2, AC008565.1, CNEP1R1, CFC1B, C2orf15,
ORC4, HIGD1A, AC110926.4, RNFT2, MARCHF6, GSTO2, SSR4, NRXN1, AMN1, MANSC1, ZNF347, ZNF273, USHBP1, C18orf32, RFX6, CXXC4, RP5-1000K24.2, ZNF843, TMEM212, MAGI2, ZDHHC15, FAM47E, ZNF506, AHI1, MGAT4C,
CD200, PGM2L1, KCNJ6, SUMO1, XKR9, CBX5, RAB3B, CA12, C2orf92, ZNG1F, RNASEK, COG6, TMSB15B, ACOXL, CFAP69, PEMT, REXO1L1P, ZNF99, AP005901.1, CRYBB2P1, WNK3, HERC2P5, VPS41, RGS4, ANAPC13,
GTF2IRD2, MCOLN3, NOL4, HTN1, NREP, SLC9A4, MLLT11, STK3, VAMP4, PCDHB13, SLCO1A2, ESRRG, TRMT10B, EFCAB5, SRGAP3, SELENOK, LDHAL6CP, SCG2, CGRRF1, OLA1P2, SLC16A12, GET1, EGR1, ARX, PHKG1,
ZNF713, BSCL2, SNRPN, FAM110B, UGGT2, S100PBP, KRABD5, SDHAF4, PPP4R4, PCDHB11, CASP16P, HERC2P8, NALCN, MRLN, HMGCLL1, LINC02210, ICA1L, HDIP1, CCDC30, PTGDS, TRAPPC2, ARSG, ASB3, NRXN3, SLC4A8,
RP11-262H14.11, TENM4, CHST6, EMC4, AC156455.2, BEX3, ZNF662, CHCHD5, DEPP1, WSB1, CFAP97D1, TMEM178A, GAD2, NOVA1, RP11-762H8.2, TIPIN, TMEM14A, C12orf76, GUSBP3, PIGF, PCDH7, ZNF385C, AMER3, F2RL3, XPNPEP3
